Organism: Caenorhabditis elegans
Source: WormEnrichr library Coexpression Predicted GO Molecular Function 2018
Set type: genes predicted for the term from their co-expression with genes already linked to it

Genes (114):
ugt-23 sucl-1 adh-5 elt-2 alh-4 ugt-63 cpt-3 D2021.4 ugt-53 ugt-51 ech-8 ugt-7 ugt-4 R11F4.1 nlp-31 acox-1.5 prx-5 hadb-1 C56E6.2 acl-12 spe-21 dhrs-4 B0228.7 ugt-25 C17C3.3
wht-1 ugt-14 scrm-5 acaa-2 pyr-1 tag-196 cyp-33A1 ugt-18 C10C5.4 C17C3.1 psa-3 cyp-34A9 ZK550.6 aqp-10 gst-42 W03F9.4 ugt-34 scrm-7 W02H5.8 gbh-2 ech-1.1 arf-1 hrpa-2 aco-1 ctl-2
ugt-52 acdh-7 maoc-1 fat-5 prx-6 elt-7 cyn-6 let-721 dao-3 cpz-1 cpt-5 cdf-2 dhs-19 acox-1.6 ugt-44 ugt-11 gpdh-2 gstk-1 mecr-2 dnc-1 asna-1 gob-1 asns-2 D2063.1 nob-1
cest-2.1 pha-4 acox-1.1 ugt-33 exos-7 cap-1 gbh-1 ceeh-2 T20B3.1 asp-12 daf-22 cysl-2 ugt-13 acox-3 lipl-1 ftn-2 odc-1 alh-5 acdh-10 Y62E10A.13 agxt-1 ctl-1 pnp-1 tba-9 ceeh-1
Y87G2A.2 hprt-1 cpt-2 prx-1 cyp-35A5 C31H2.4 phdh-1 garr-1 aprt-1 acsd-1 K05B2.4 spp-12 cht-4 sec-12

Gene list: 3-hydroxyacyl-CoA dehydrogenase activity (GO:0003857)
